Organism: Caenorhabditis elegans
Source: WormEnrichr library Anatomy GeneRIF Predicted zscore
Set type: genes predicted for the term from their co-expression with genes already linked to it

Genes (200):
mig-13, cbp-1, C17H11.6, egl-46, miz-1, tsp-17, rgs-1, unc-129, faxc-1, F20C5.6, dct-1, F52G3.1, sup-37, rabr-1, ceh-34, efn-4, F45E1.1, nlr-1, marc-4, ncx-3, C56G2.4, cwn-1, rig-1, Y67D8C.9, R03H10.2,
ddr-2, unc-70, R02D5.1, apl-1, twf-2, magi-1, eva-1, sup-12, F33E2.5, dgn-1, scd-1, Y51H4A.1, K01A2.3, pxd-1, syd-1, ttyh-1, F48F7.6, dlg-1, W04A8.4, T26C12.3, cwn-2, hpk-1, B0198.3, F58H1.5, goa-1,
dpy-17, attf-4, alr-1, ceh-48, efn-2, ptp-3, F28E10.1, ttx-1, elt-6, inx-3, ptrg-1, F35D2.3, tbx-2, skr-21, Y97E10AR.1, B0228.6, dep-1, eri-12, gei-4, ceh-27, F14B4.1, C48B4.3, rsf-1, dyf-7, Y64G10A.7,
mig-10, syd-2, lrch-1, chd-3, hmg-11, let-526, C16H3.3, ceh-20, mab-20, sfrp-1, tsp-21, T28D6.4, syd-9, cst-1, vab-3, pha-4, egl-30, unc-6, unc-5, cnt-2, cutl-28, lin-17, flcn-1, igcm-3, eya-1,
unc-84, F38B6.6, nab-1, cey-1, Y73F8A.5, ceh-6, agr-1, toca-1, bet-2, vab-15, cls-3, cdh-9, dsh-1, kal-1, dpy-27, sax-3, F33G12.6, F54E4.3, irx-1, crb-1, Y119C1B.10, F57G12.1, magu-3, ifa-3, F07A5.4,
nsy-4, ceh-58, unc-86, max-1, zig-10, sad-1, magu-2, ldb-1, atf-6, jmjd-3.1, zag-1, B0353.1, lron-11, sto-1, wrk-1, hlb-1, coh-1, ebax-1, mec-8, chd-7, C35E7.4, C02B10.3, chts-1, daf-19, ceh-32,
ttbk-7, C05D9.7, ZK512.1, rhgf-2, hst-3.2, spc-1, F10E7.9, mig-2, C05A9.2, F47G4.4, inso-1, clc-6, set-19, cfz-2, exc-9, F11D5.1, C29H12.6, C05E11.3, madd-2, grdn-1, col-121, ncam-1, F57A8.1, sdn-1, T09B4.5,
atf-2, gogo-1, unc-73, lgl-1, ced-11, F53B3.5, plx-2, syg-2, ensh-1, gldi-4, fmi-1, W03G11.4, ftt-2, syg-1, arrd-4, mig-15, fmil-1, zfp-1, hbl-1, unc-115, pros-1, ags-3, ZK287.1, K09F5.6, B0250.12

Gene set: nerve ring
